GO term: negative regulation of plasmacytoid dendritic cell cytokine production
Species: Macaca mulatta
Database: Gene Ontology annotations
Description: Any process that stops, prevents, or reduces the frequency, rate, or extent of plasmacytoid dendritic cell cytokine production.
Identifier: GO:0002737
Synonyms: down regulation of plasmacytoid dendritic cell cytokine production; down-regulation of plasmacytoid dendritic cell cytokine production; downregulation of plasmacytoid dendritic cell cytokine production
Parent terms: is a negative regulation of dendritic cell cytokine production; is a regulation of plasmacytoid dendritic cell cytokine production
Regulates: negatively regulates plasmacytoid dendritic cell cytokine production
Aspect: biological process
Evidence codes: IEA electronic annotation

Genes annotated directly (1):
- BST2 (bone marrow stromal cell antigen 2): involved in, IEA
